# GOMF_ENDOPEPTIDASE_ACTIVITY

Organism: Mus musculus
Source: MSigDB 2026.2.Mm, GO molecular function

endopeptidase activity

Members (446):
Nlrp1a, Klk7, Prss55, Capn13, Cela3a, Lmln, Yme1l1, Plg, Lgmn, Blmh, Adam26a, Mmp17, Cflar, Usp7, Gzmd, Rhbdl1, Casp1, Nrip3, Ctss, Klk11, Ctsg, Cps1, Ctrc, Bace1, Usp37,
Oma1, Fap, Rce1, Klk13, Mcpt2, Pigu, Mep1b, Asprv1, Pitrm1, Cntnap5a, Prep, Prss3l, Adam21, Capn12, Adam26b, Pcsk9, Prss58, Usp16, Rhbdl3, Try10, Nrdc, Pcsk7, Klk8, Ndel1, Prss23,
Capns2, Capn15, Psmb10, Apeh, Casp4, Adamts4, Tpsab1, Pappa, Adamts7, Ihh, Cpne1, Tmprss7, Shh, Usp48, Tmprss4, St14, Adamts18, Sec11a, Lonp1, Adam29, Capn7, Klk1b26, Usp15, Usp30, Adam1b,
Tysnd1, Pcsk5, Prss3b, Mmp8, Klk9, Mmp1b, Thop1, Usp20, Prrg2, Casp8, Psmb8, Prss51, Adam24, Adamts6, Ctsl, Prss38, Sval2, Htra4, Ubac2, Tmprss15, Capn11, Prss32, Cirop, Mmp2, Usp33,
Pik3ip1, Mmp21, Parl, Capn8, Adam6a, Prss29, Afg3l2, Mcpt4, Prss36, Klk12, F2, Cts6, Ren1, Usp12, Pcsk4, Acr, Sva, Prss40, Pidd1, Mmp24, Ltf, Prrg3, Mipep, Klk1b3, Gzmc,
Adamts16, Furin, Pcsk2, Usp10, Adamts2, Ace, Klk1b5, Adamts8, Mbtps2, Adam11, Tpsg1, Klk1b21, Prepl, Rhbdd1, Mmp13, Cela3b, Prss42, Pmpca, Tmprss5, Ddi1, Cts8, Atp23, Capn3, Masp1, Hp,
Erap1, Habp2, Ctsk, Prss39, Adamts1, Casp6, Adgb, Prss46, Adamts20, Capn10, Ctsq, Mmel1, Klk1b22, Tmprss11g, Adamts19, Tmprss11a, Sppl2b, Senp6, Uchl1, Ddi2, Adam23, Atg4d, Ctsd, Ide, Prss52,
Gzmk, Adamts12, Zmpste24, C2, Cts7, Mmp19, Kdm8, Pappa2, Klk10, Klk1b11, Cma1, Astl, Prss34, Psen1, Bmp1, Gzma, Ece2, 1810009J06Rik, Tpp1, Adamts13, Pigk, Capn5, Cd46, Kel, Gzmg,
Nrip2, Mmp23, Capn1, Ace2, Rhbdl2, Htra1, Adam4, Adam34, Adam18, Klk1, Mmp16, Gzme, Prss27, Mep1a, Tmprss2, Psmb3, Tmprss11d, F3, Adam15, Mmp10, Pmpcb, Hgfac, Adamts3, F11, Ctsll3,
Prss8, Adamts15, Tll1, 4930486L24Rik, Adam30, Adam9, Senp2, Usp34, Ctsj, Htra3, Tpsb2, Prss48, F12, Sppl2a, Tmprss11b, Gzmn, Ctsz, Prss53, Masp2, Plau, Psen2, Prss35, Prss3, Psmd14, Tmprss11c,
C1rb, Rhbdd3, Afg3l1, Rhbdd2, Ctsh, Usp13, Adam2, Tmprss12, Prss33, Cts3, Dpp4, Mcpt9, Prss12, Malt1, Prss41, F10, Tmem59, Atg4b, Adamts5, Mmp11, Jmjd7, Adam19, Adam22, Psmb7, Spg7,
Adamdec1, Usp49, Mmp15, H13, Tmprss11e, Dhh, Tinag, Corin, Prss2, Capns1, Adam17, Tpp2, Psmb6, Klk1b16, Adam32, Adam12, Tasp1, Casp3, Klk4, Prss56, Prss22, F9, Tmprss6, Ecel1, Prrg4,
Espl1, Nln, Adamts14, Usp29, Gpaa1, BC051665, Cela2a, Clec4a3, Ctsr, Usp11, Clpp, Tmprss9, Prss50, Klk1b9, Usp9x, Adamts9, Usp27x, Prss1l, Gm2663, Pcsk1, Adam25, Pgc, Adam6b, Adamts17, Uqcrc2,
Adam20, Hpn, Prss28, Casp14, Pga5, Mmp7, Adam33, Tmprss13, Casp2, Adam8, Gm4787, Klk1b8, Phex, Casp12, Prss54, Klk1b24, Ctsw, Capn2, Napsa, Sfrp1, Mmp20, Ctsm, Senp5, Usp1, Psmb11,
Sprtn, Adam7, Capn9, Ece1, Sec11c, Proz, Klk1b4, Sppl3, Prss44, Gzmf, Adam28, Ctse, Mme, Klk1b1, Senp7, Dag1, Ctsb, Cma2, Prss30, F7, Prss47, Prss59, Ovch2, Prss43, Gzmb,
Prss45, Tmprss3, Gzmm, Htra2, Trabd2b, Atg4a, Mcpt1, Cfi, Klk6, Mmp27, Immp1l, Tmprss11f, Bace2, Elane, Tll2, Adam10, Plat, Prrg1, Prtn3, Adam1a, Pcsk6, Ctrb1, C1rl, Klk1b27, Sppl2c,
Adam39, Mcpt8, C1s2, Proc, Mmp3, Klk15, Mmp28, Mbtps1, Mmp14, Mmp25, Immp2l, Casp9, Atg4c, Prss57, C1ra, Cfd, Try4, Adamts10, Mmp12, Klkb1, Ctrl, Pip, Ybey, Psmb9, Cym,
Adam34l, Lonp2, Mmp9, Klk14, C1s1, Ncstn, Ctsf, Nlrp1b, Ctsc, Psmb5, Eef1ece2, Adam5, Try5, Cfb, Prss21, Adam3, Casp7, Cela1, Klk5, Ctso, Senp1

Exact source: GO:0004175
